Transcription factor: Nanog (Nanog homeobox) (part 4 of 5)
Species: Mus musculus
Database: TFLink, small- and large-scale evidence

Targets, continued:
Gstt2 Myh1 Snrpc Sycp2 Htr2c Gnai3 Krit1 Zswim5 Prokr1 Col3a1 Xpo5 Man2b1 Zcchc8 Ywhaz Bhlhe23 Fcgbpl1 Smok2b Itgav Slu7 Cul7 Gpr12 Ifna14 Trgv3 Ina Ighv5-6
Ntrk1 Tcf7 Arhgef3 Gm29427 Gm9821 Cul5 Card14 Ndufs6 C1qtnf12 Gm10719 Acp3 Mfsd2a Skil Nthl1 Mal Zfp219 Rsl24d1 Tulp4 Ehmt2 Fcgrt Slc60a2b Ctnna1 Bco2 Nuf2 Gpalpp1
Nyap2 Poc1a Rad51b Serpind1 Katnbl1 Wscd2 Cdc42ep1 Snx27 Paqr4 Tmem130 Erich4 Polr3gl Acot13 Gpr149 Cdc50a Fbxo24 Dok5 Mkks Emc7 Tec Dnai1 Fam76b Agtr1b Tbrg4 Ubash3a
Mettl5 Or1o1 Gimap5 Or2h2c Pou2af3 Ncoa7 Nlgn2 Or10aa1 Ndel1 Pgk1 Rab44 Nodal Rab15 Trim29 Ralgds Trmu Nr3c2 Kcnj12 Ncln Polr3a Bad Npcd Nup155 Arrdc5 Trdv2-2
Fam234b Nploc4 Mab21l4 Hfe Syk Spout1 Psmb8 Micos13 Nme6 Vegfa Mast2 Ppan Trmt13 Hnrnph2 Snx10 Ier2 Pvalb Gch1 Zfp248 Plxnb2 Lst1 Tbc1d17 Faf2 Ptprt Zfp956
Slc14a2 Snap25 Prkce Nfasc Insl3 Pip5kl1 Mrps10 Mmel1 5330417H12Rik Slc5a3 Kcnh3 Wdr70 Tubgcp2 Krt88 Gstp2 Lasp1 Myo1g Lgals8 Ces1f Htr4 Sco1 Ccdc167 Odf4 Fam234a Mia
Rab34 Coro1a Zfp85 Foxp4 Kcna7 Tmem132e Adam30 Fam209 Ndufab1 Cdk20 Aldh3b2 Zbtb2 Utp15 Zfp874b Or9s15 Ctdspl Lrrtm4 Gm3029 Crtap Lmna Msto1 Sik2 Saa1 Fbxw24 Csdc2
Ranbp2 Med19 Gtf2h5 Cnot9 Spx Pald1 Pou3f2 Trio Rasl12 Amt Clca4b Gm10306 Dclre1a Naaa 1700129C05Rik Prss39 Zfp982 Rcbtb2 Zfp988 Fuca2 Havcr2 Zfp959 Itpripl1 Maskbp3 Adig
Wdr26 Krtap29-1 Gga3 Prpf31 Slc25a14 Slco1a5 Napa Tnfsf12 Tnfrsf9 Osgep Itih5 Brd4 Nrm Irak2 Wwtr1 Eef1a2 Cfap126 Prtg Dipk2a Dnajc7 Llph Hira Plin5 Bud31 Nrep
Stra8 Etfdh Gsta3 Tmed9 Rpl27 Samd13 Tub Trank1 Dipk1c Lrwd1 Flywch2 Acox1 Trp53inp2 Slc4a1 Tmem41a Tex44 Gpr63 Ccr4 Zdhhc18 Rheb Nfatc3 Fzd10 Rab11b Prdx6 Cep57
Cyb5r2 Gm42421 Tsga13 Casp2 Tmem45a Tmem138 Tgm2 Lrrc8b Abcf2 Ubl7 Cpne8 Alg2 Cep290 Hint3 Gm614 Ankrd34a Tmem82 Magi1 Ube4b Spata31e2 Ddx3y Yod1 Or4c100 Pelo Ptgfrn
Asic5 Ssbp3 Ap2a2 Wsb2 Cenpi Ccdc90b Chit1 Nherf2 Tmc4 Kpna3 Psme3ip1 Fmnl2 Exoc6b Msrb2 Cabp7 Dennd4a Znhit2 Trmt10b Slc25a31 Cyp26c1 Zfpl1 Eif4g3 Drc4 Tmem132a Ctxnd1
Parg Golga4 Gm10384 Espnl Pus10 Scai Eefsec Ank1 Bmal2 Gpc2 Zfp341 Gpr85 Nhlrc2 Fam89b Cmtm2a Tbca Gprin3 Pdyn Clock Nfib Lynx1 Kcnq3 Psg26 Top2a Mri1
Polr2f Agxt Mroh7 E130208F15Rik Zc4h2 Slit2 Cox8b Slc6a4 Dnai4 Sbf2 Sit1 Ptpn6 Dnd1 Kiaa0100 Prpf38b A630095N17Rik Cxxc4 Antxr1 Magix Diaph2 Rps27l Trim11 Myl4 Rln3 Rgs11
Fbxw9 Dctn4 Atp6v1e2 Map9 Pdcd7 Ppp2r1a Gm11627 Tnfaip8 Ccnb1 Gm10401 Slc29a4 Gm37988 Mkrn1 Sigirr Vangl2 Upk3a Parl Stxbp4 Shisa9 Ppp1r3c Rubcnl Pdpr Prdm8 Ipp 2310009B15Rik
Lrrc47 Tmem222 Foxa2 Sde2 Gm43552 Gm21976 Jak1 Ccdc124 Bmi1 Muc3a Crtc3 Ears2 Arl2 Nkx2-9 Sox5 Or52m1 Il18r1 Lrrc9 Znhit6 H2bc22 Shisa3 Lap3 Hoxb5 Dpp4 Foxe3
Prss56 Apc Bcl2a1c Pagr1a Bub1 Sycn Tbc1d4 4933414I15Rik Tti1 Emc1 Klhl25 Pabpc4 Gdi2 Tmem168 Vdac1 D1Pas1 Necap2 Tmem132d Klk1b9 Tex50 Ptpn20 Mapk7 Pramel13 Snrpe Ywhaq
Cacfd1 Ccdc73 Ace2 Tyw1 Ogg1 Atg101 Tmem69 Smim33 Slc35g2 Rttn Sbno2 Sdhc Notch1 Dstn Akap6 Hs3st3b1 Wdr47 Emilin3 Oprk1 Col12a1 Tram1 Gm10722 Kazn Dnah9 Apoe
Kmt2d Ccdc40 Klf9 Arhgap22 1700069L16Rik Osbpl5 Otp Srf Rhobtb1 Gxylt2 Filip1 Galnt1 Sez6 Dclk1 Cdc27 Gnaz Tbc1d10b Ces2g Mmrn2 Slc25a51 Wdr37 Spata6l Apoc1 Opalin Ntm
Ndst2 Bcdin3d Spmip1 Dusp2 Hormad1 Bmp8b Itsn2 Mettl25b Gga2 Mlf2 C2cd4a Shroom2 Prm3 Pnn Prpf40b Ca10 Nr6a1 Atp6v0a1 Pde1c Krtap1-3 Psmd11 Slc17a6 Nucb2 Myo9a Tnfrsf13c
Hdlbp Slc49a3 Stard6 Zfp91 Depdc7 Lmod3 Cd63 Hrnr Zfp51 Fam241a Bloc1s3 Kbtbd3 Serpinb9c Pglyrp1 Vash1 Aox1 Gm10797 Tomm34 Cntnap3 Cryaa Iqgap1 Myh8 Morc4 Gm7008 Zfp516
Wdr12 Zfp119a Klb Me3 Slc2a10 Klf2 Parvb Derpc Zdhhc16 Mgat4a Bicd1 Kcnab1 Nmd3 Phox2b Lrp5 Marchf8 Hcfc1r1 Grina Dio1 Adamts3 Fam81a Nhlrc3 Hs3st5 Mrgbp Rspo3
Tomm6 Rmnd1 Birc6 Nkx2-6 Man2b2 Fbxl4 Nfkbib Zfp169 Or4d5 Dmxl2 Rhbdf2 Krt73 Pdcd2 Kif20a Abcc9 Khk Mbd5 Arfip2 Brd3 Sh3d19 Ptrh1 Sspo Abhd10 Pcdhga12 Angptl8
Zfp551 Cxcr4 Nme8 Sco2 Edaradd Cox7b2 Galm Eif4g1 Gpr35 Tfam Gm10718 Ptpro Rpn2 Phf19 Fiz1 Stmn4 Ugcg Fgf17 Pik3ap1 Pla2g7 Fam120a Cic Emg1 Tcaim Cd180
Zfp42 Trpc4 Hoxc6 Keap1 Fat4 Fbxo28 Asb15 Spp2 Cracd Pnpla6 Arl6 Sft2d1 Smtn Rsph10b Foxc1 Tubgcp6 Pbx4 1700128F08Rik Hspbap1 2010315B03Rik Maco1 Tmem72 Ogfod3 Ahsa1 Mybpc2
Btk Psmc2 Wif1 Hjurp Atp6v0e2 Krtap6-6 Mief1 Smad4 Amph Fam219b Agps Abcb1b Scaf8 Taar7b Sqor Kcnk15 Pdcd11 Sphkap Fgfbp3 Gm21886 Tma7 Pogk Mlph Map3k8 Krtap3-2
Aurkaip1 Nek11 Cks1b Ambra1 Socs6 Ppil2 Chga Rufy3 Iffo1 Zswim1 Zfp24 Kcnn3 Vmac Ighg2b Prr5 Htra2 Ddx43 Rtn4ip1 Dad1 Nt5m Mapk3 Txnrd1 Map4k3 Lrrc34 Snrpd1
Zfp354b Sval1 Fgd2 Actn3 Mtx3 Rpl13a Lca5 Sh2d2a Bhmt Acta1 Gm15446 Galc Pcdh19 Tmt1a2 Atg16l2 Clcn5 Nap1l1 Prdm12 Gtf2a1l Abca9 Ube2j2 Med22 Sftpd C3ar1 Lcp1
Ofd1 Chpf2 Cabyr Dglucy Lamb3 Mturn Dnmt3a Commd5 Smo Hexb Rhog Krt25 Shld2 Fbf1 Rasgef1c Tkt Timm17a Osr1 Dnajb1 Skor2 Crygn Vgf Sart3 Chi3l1 Cdkn1a
Rnf19b Tmem243 Bach1 Syce1 Crlf1 Neurod1 Adcy10 Acan Taf9 Patz1 Gm10160 Prss47 Fam227a Ninj1 Ppp2r5e Setdb2 Itih3 Rph3al H2ac22 Timcc 4933430I17Rik Tgfbr2 Polm Tk2 Acss3
Ascc3 Bpifb3 Gkn1 Atp4b Tubgcp3 Ifitm5 Wbp11 Traj56 Tm9sf1 Trim69 Gzmm Hck Veph1 Cdhr1 Zfp942 Oasl2 Cdh2 Mgat5 Rgs3 St7l Zfr2 Nlrc3 Amh Rnf138rt1 Prr12
Leng1 Lztr1 Ndufaf1 Fam229b Ciz1 Drc3 Eif5 Irs2 Pygl Dnai2 Fam151a Akirin1 Lrrn4cl Lcp2 Hhla1 Gaa Rsad1 Epsti1 Defb26 Thrsp Scfd1 Timm21 Tcf25 Eef1g Rab7
Gm10337 St6galnac4 Insc Cep112 Tnfaip3 Mppe1 Ovol2 Mt1 AB124611 Cped1 Birc3 Slc18a3 Lamc3 Hspb3 Pbx1 Tmem191 Tmem231 Idh2 Stx4a Tfpi2 Timp4 Gata3 Csf1r Zrsr2-ps1 Zc3h10
Pcdha4 Heg1 Zfp804b Dnajb9 Fam228b Bpifa2 Mgat1 Cers5 Gpr22 Gm3739 Mak Cables2 Thoc2 Clasp1 Atf7 Izumo4 Or9s13 Chaf1b Yars1 Tlr4 Akna Ccdc28b Atp1b4 Fcna Parp12
Arl9 Itga7 Pip4k2a Gm42688 Fgfr3 Col6a5 Btn2a2 Chpt1 Fgf16 Gas2 Morn1 Pla2g2e Pltp Ccdc122 Cnnm2 Dsp Zfp426 Ulk2 Fhl4 Zfp61 Zcchc24 Litaf Trpv5 Kiss1 Ldlrap1
Papln Otud6b F2r Yif1a Nrn1l Gpr62 Mier2 Kif2c Thsd4 Gm20509 Trappc6b Slco4c1 Ogdhl Atxn3 Taldo1 Dnase1 Ttll5 Fam221b Taf6l Zfp850 Slc6a20a Tmem94 Klhl21 Coxfa4l3 Rsu1
Siglecl2 Tgm6 Krt17 Gpatch3 Cnep1r1 Rnf7l Nrcam Abcc4 Lemd3 Nmnat2 Tmem131l Myh14 Calu Tnfrsf8 Stx1b Mms19 Rtn4rl2 Serpinb1a Pcdhgb6 Tmem167b Cfh Hinfp Grhl1 H2bc14 Gm10645
Stxbp5 Kit Prmt7 Nmu Ptprn2 Kctd14 Snrpf Ppp1r12a Oaz1 Rapgef6 Napepld Edrf1 Fkbp10 Ppp5c Prss46 Itpripl2 Map3k1 Or4f52 Lactb2 Kndc1 Rps4x Zng1 Ndufb2 Nedd4 Ddias
Chrm3 Lrfn1 Nup214 Rad51c B4galt3 Tfpt Rcn3 Dlgap3 Dst Kctd16 Klhl35 Frmd4b Aebp2 Zfp526 Epha5 Podxl Usp9x Stk26 Mtmr11 Zfp874a Enpp1 Zkscan3 Prop1 Itgal Tmppe
Wdr4 Camp Fbxw22 Sv2a Gbp10 Tmem223 Tmbim6 Tmco1 Ldaf1 Mustn1 Pde10a Cyren Aph1b Serpina16 Sec23ip Cacna1c Fktn Spint3 Btbd10 Rilpl1 Ccdc32 Sltm Or4x6 Pate3 Or8d1
Tigd5 Cfap65 Nrbp2 2310033P09Rik Stxbp6 Stfa2l1 Mterf2 Fndc5 Avpi1 Dennd6b Hnrnpa3 Tmem255a Ppih Stk38l Caskin2 Bsn Ywhah Ceacam3 Rassf5 Yaf2 4930438A08Rik Morn5 Slc52a3 Siglec15 Vwa5b2
Itgb5 Slc43a1 Trappc8 Apol7b Plac1 Serinc1 Jpt1 Zfp142 Panx1 Gzma Or8g19 Nat3 Mcm9 Pls3 Kif23 Gnb1l Prkd1 Ctbs Susd6 Mdm2 Cog8 Or1j12 Chd1 Stard13 Abce1
Gtpbp6 Reln Wnt2b Ifitm10 Zfp324 Gls2 Rtn1 Slc13a3 Ddt G6pc3 Ap3b2 Abcc12 Fbxo40 Sult4a1 Lmnb2 Pxn Csad Aloxe3 Fetub Plekha4 Chmp4c Upk3bl Phf8 Lin37 Sys1
Ankrd44 Synpo2 Tapbp Btnl10 Slc67a1 Cmtm5 Ttll3 Prickle3 Ska3 Acsl1 Ywhag Dhrs7 Kansl2 Ccdc74a Lefty2 Rnf113a2 Slc16a10 Rmp64 Toe1 Fancd2 Tango2 Rgs17 Padi4 Gm6658 Rassf7
Pde4c Avl9 Kctd7 Erbb3 Caap1 Golga1 Stk10 Fgf6 Ciao2a Lrr1 Rmdn2 Habp4 C130050O18Rik Rex1bd Zkscan17 Nudt18 Lpin3 Otx1 Cldn4 Gpsm2 Tmeff2 Irag1 Zfp683 Svop Ndrg1
Rnmt Gm12258 Nfyb Ntrk3 Tmem114 Coq3 Tmem116 Arhgef5 Akr1c19 Cog4 Pde4dip Shld1 Slc4a11 Atg5lrt Gimap9 Lix1 Sncb Nop56 Clhc1 Glipr1l1 Pcare Fam32a Dusp6 Naa25 Lrp1b
Snx32 Npm2 Kif19a Hikeshi Ints3 Pcmtd2 Cnn3 Uchl1 Iqcc Slc35h1 Dhx34 Zfp280b Cct3 Endod1 Ube2e2 CN725425 Jmjd6 Ago2 Pou4f3 Zcchc10 Frem2 Rab20 Phc2 Tbc1d32 Tm2d1
Nfix Gm10762 Rasgef1b Isca2 Tssk1b Acbd5 Rspry1 Gm28051 Fbrs Tmem51 Exoc3l4 Grb10 Myo10 Psg25 Igfals Actr3 Phf24 Bahcc1 Efcab5 Upf2 Creb3l4 Krt26 Exosc4 Gusb Srrm4
Il17rb Per2 Lrrc4b Efhb Exosc3 Abhd5 Dnajb12 Vat1l Vps4b Clec18a Cript Gab3 Lzts1 Il17re Madcam1 Ssh3 Ccdc121 Phldb1 Nudt9 Dennd2d Trp53rka Lrfn2 Maml2 Lbx2 Nhp2
Sec61b Tbl2 Hsp90ab1 Pstpip1 Slitrk1 Pgp Afg3l1 Mllt11 Adam12 6820408C15Rik Aacs Cldn12 Clpp Tex2 Abraxas2 Arpc5l Tarbp1 Nnt Rnf24 Syt3 Suv39h1 Tpt1 Ralyl Pth2r Polr1f
Gsta5 Slc33a2 Gpat3 Cth Prelp Pygo1 Tmem201 Acad8 Nhsl1 Ube2k Myl7 Atmin Lrrc39 Atoh8 Phlpp1 Sack1b Tenm4 Spp1 Pcdhb14 Iqck Prss41 Tdpoz4 Insig2 Lrch2 Ano6
Ncam1 Syt12 Sctr Zbtb46 Mboat7 Nop58 Mtmr3 Slc2a1 Srgn Slc2a5 Cer1 Gpr18 Ermp1 1600014C23Rik 4930433I11Rik Fam3d Uxs1 Pold2 Iyd Cmya5 Rpl34 Cyp2d10 Adgb Tmem256 Slx9
Riox1 Trbv16 Atp9a Tmem170 Gldc Gpcpd1 Srp14 Slc30a10 Mier1 Klhl18 Ints9 Emp3 Timm8a2 Nisch Rac3 Nptx2 Trpm5 Lmtk2 Mtch2 Greb1 Uvssa Gstz1 Gpt Prdm4 Taf1
Icam5 Glrx2 Or6f2 Celf2 Scrn2 2900026A02Rik Lgr6 Tmem266 Exo1 Gm13889 Arih1 Eci1 Suco Rtraf Tomt Hmga2 Clvs2 Tuba1c AY074887 Ankrd55 Cd300lg Gjb2 Cactin Kdm4b Cxcr3
Rwdd1 Cnbp 2900092C05Rik Tspan10 Syap1 Clec16a Tgfb2 Il12rb2 Pard6a Igdcc4 Klf14 Rinl Nrros Tspyl3 Tmem186 Ccdc180 Dym Nr2f2 P2ry6 B3galt4 Antkmt Lzts3 Mief2 Gsk3b Uqcrb
Pfdn2 Ptges Irf2bp2 Dedd Cenpq Esrra Alms1 Ints6 Atg14 Klk13 Cimap2 Spesp1 Chac1 Wdr45b Gm10717 Anln Paqr7 Jmjd7 Iftap Igsf3 Katnal1 Zfp764l1 Akr1b7 Tmem275 Rasl10a
P2ry13 Efna3 Pla2g5 Asb17 Elk4 Ankrd61 Pigz Proser1 Cd38 Kmt5b Yipf2 Tbc1d21 Dpp7 Azin1 Or4c10 Gm20661 Or13a21 Vim Smim31 P4hb Oscar Gm128 Cnot3 Chrm4 Cep152
Cd7 Ccdc136 Htr2b Septin6 Srpra Ttc21b Baz2a Slc5a10 Gla Polr3f Qars1 Dok4 Fars2 Stam Nrgn Prom1 Il25 Cacng8 9430015G10Rik Cnih1 Synpo Cyp2b23 Tax1bp1 Igkv6-15 Hyls1
Stk36 Foxb2 Herc1 Acaa2 Bmyc Exd2 Mdm4 Mgat4e St8sia4 Hykk Becn1 Gm5592 Bpifb9a Npbwr1 Cpox B3gnt8 Urb1 Slc44a1 Plcl2 Alkbh7 Haus3 Rad9a B4galt5 Klhdc7b Pgpep1l
Casp16 Dlst Tle2 Surf2 Stac3 Ildr1 Cga Rab4a Grb7 Aldh1a3 L1cam Sdcbp Ark2c Or51a42 Six4 Inpp5f F9 Map3k11 Adam2 Or10q3 Ccdc14 Ptger3 Gpx7 Ccn6 Cfap70
Zdhhc5 Fgf10 Pnma8a Ddx3x Arl11 Aaas Sh3pxd2a Gm5141 Add1 Zdhhc7 Gpr19 Cdca4 Dlc1 Ccdc81 Fbxw7 Dgat1 Fbxo5 Gtf2h1 Snx7 Upf1 Mmp16 Oxsm Mrpl37 Nkapl Slc16a11
Egln2 Chtop Prss50 Poglut2 3110001I22Rik Gzmc Grsf1 Hps1 Ube2c Sypl2 Osgin1 B3galt5 Cd200r3 Or4k47 Aamdc Rnf103 Tmed6 Rxrg Pik3c2a Bnc2 Gm7276 Smpd4 Peg3 Fh1 Snurf
Unc5b Marchf9 Gm20521 Gm266 Fabp3 Urgcp Cbl Adprs Tmem154 Serbp1 Nab2 Tbce Alkbh3 Stmnd1 Or1x2 Gata5 Gdpgp1 Fam53c Ap3m2 Wbp1 Fv1 Isoc1 Nim1k Yap1 Zmym1
Defb47 Sh3bp5l Rpl26 Agfg2 Atg5 Esx1 Slc12a9 Wdr35 Fgf15 Rgs22 Cntfr Gnal Pfkfb2 Tpgs2 Prmt6 Mfsd1 Asb8 Igf2bp1 Comt Atp13a1 Rpl22 Rgs7bp Trib1 Cstb Cd2ap
Dtx3l Rab12 Trim2 Eps8l2 Cfap97d1 Fer1l5 Paqr6 Hrob Slc26a5 Mlkl Dalrd3 Stag3 Hoxb7 Gm10837 Klhl24 Bcap29 Wnt2 Chmp1a Ddx46 Hace1 Ehbp1 Sack1d Zfp521 Or2c1 Cd81
Eln Kifc5b Aldh5a1 Ifnl2 Luc7l2 Rnf212 Rnf166 Ythdf2 Clcn7 Epor Asz1 Igsf5 Hbegf Scnn1g Csf1 Il17c Tor2a Prph2 Alg5 Ggta1 Appl1 Gpr173 Tnfrsf1b Nmur2 Podnl1
Rnf5 Nkx6-2 Micos10 Pygo2 Rangrf Zfp575 Rnf31 Ptma Fam184a Cym Bcl7a Skap1 Bst1 Pih1d1 Mideas Rpl30 Abl1 Snrpg Ushbp1 Pcif1 Brpf3 Laptm5 Zfp438 Tbc1d25 Il6ra
Cox6a1 Psma6 Zmynd15 Mageb3 Adh4 D130043K22Rik Spag8 Hes6 Foxp2 Rpl29 Ski Zfp507 Olfm5 Knstrn Ercc2 Lemd2 Ep300 Itgad Lbh Slc9a1 Nepn Phf20l1 Ankrd16 Emid1 Dock3
Or5af2 Lime1 Stk40 Srpx Nsd3 Casp8 Kcnd3 Ern1 Zswim8 Rgs14 Dkk4 Galnt7 Gpx6 Mmachc Slc72a1 Kras Golga5 Nelfa Tagln Stk39 Ankk1 Pycr3 Mfrp Sacm1l Anks6
Amz1 Dnajb11 Mff Entrep1 Atf4 Il6st Kcmf1 Slc16a12 Rbmxl2 Erich6b Rin1 Spata2 Cdk2 Depdc1b Eml6 Slc28a3 Marveld3 Ube2i Ppfia3 Mmp2 Agtrap Rhox10 Nr1i3 Rusc2 Appl2
Ebf4 4930408O17Rik Dok3 Herc3 Pyy Ndufa11 B3gat2 Frmpd4 Fpgs Dctn6 Wdr72 Ap2s1 Grk3 Retn Lama2 Asb14 Hsd3b7 Taar4 Tvp23b Hsf4 Nrxn1 Nelfb Crabp1 Zfp524 Pierce2
Adh1 Trarg1 Rell1 Eloa Gad2 2610318N02Rik Rmnd5a Asrgl1 Rabgap1 Cdr2 Pde4b Zc3h12c Aqr Adam15 Gm867 Trim24 Wdr13 Scrn1 Was Ccno Coa5 Rad50 Fbxw17 Trmt2a Slc6a3
Sbf1 Cebpd Acbd7 Mcph1 Slc30a4 Mrpl30 Alkbh6 Mtmr12 Riiad1 Fbxl20 Fbln1 Rrbp1 Pate2 Tafa1 Gm4131 Asic2 Eef1d Ark2n Tff1 Dhrs9 Zfp689 Ift43 Smc5 Pabir3 Eya2
Ubn2 Dnajc30 Luc7l3 Tcf7l2 Zfp26 Cldn18 Cyp2j13 Syne2 Capza2 Hif1a Myo19 Apbb3 Cit Or51f1 Neurog1 Catsperg1 Ly6a Sack1g Tent5d Ppp1r9b Cyfip1 Nfu1 Kcns1 Ercc1 Socs2
Adgrd1 Ribc2 Eftud2 Cluh Spef1 Scml4 Fau Cct6b Esco1 Aldh7a1 Zfp791 Gdf1 Neurl3 Hsf2 Phf23 St3gal5 Eif4a1 Adamts2 Atf7ip Klc3 Pcbd1 Gins1 Uox D430041D05Rik Dydc2
Oas1d Dtwd2 Sinhcaf Pcdhb8 Cmss1 Catsper1 Ush1c Klk8 Scd2 Rag1 Pask Me2 Mcrip1 Zfand3 Gprc5a Ldb1 Ell3 Fbl Zswim3 Siva1 Ddb2 Fam25a Ctso Nup50 Defb36
Mvb12a Dcun1d2 Nfx1 Zc3h7a Sms Rab3d Imp4 Hadha Cftr Zzz3 Eef1a1 Churc1 Slpi Cdh6 Lipn Spata31d1d Lrpprc Sh3bgrl2 Or4k40 Kifbp Dhx15 Epha6 Golt1a B3gat1 Adamts10
Asb18 E2f1 Bscl2 Rsph14 Iglon5 Ephb1 Rbfox2 Cdyl2 Ythdf3 R3hdm2 Ccn5 Sh2b1 Gm27029 Ttll10 St8sia2 Clcnkb Tubb5 Ctxn1 Spry4 Tmem176a Prr23a2 Exoc4 Zfp946 Drd5 Gxylt1
Map1s Prickle1 Adora2b Vps8 Rrm2b Rec114 Edar Map4k4 Or6d13 Inhbe Lrrc75b Haus6 Ptchd1 Kif18b Mrps30 Otub2 Arxes2 Rpl37 Nqo1 Dnaaf4 Lypd8 Cby3 Dync1li2 Arhgef4 Eif2b5
Fam181b Dync2i1 Mrpl48 Mrpl19 Ttf1 Rdh8 Fstl1 Psmd10 Hsbp1l1 Csrp2 Gorasp1 C87499 Cnksr2 Slc5a4a Ldlrad1 Chrna6 Cr2 Ccne1 Snrpd3 Rnf157 Ap5z1 Sumo2 Mndal Dbil5 Opn3
Slc4a2 Styk1 Arhgef2 Aadacl3 Prr11 Snrnp27 Ube2d2b Serpinb6b Xkr8 Ndufb3 Abhd2 Klhl34 Prn Mcfd2 Bbip1 Pycr2 Dennd1a Erln Asic4 Aste1 Usp48 Lypd5 Plrg1 Lypd2 Prkg1
Exoc3l Atpsckmt Rpl19 Cpa5 Slc12a5 Angpt2 Retreg1 Trbv29 7530416G11Rik Flnb Pemt Rcn2 Fhip1a Tinagl1 Plekhh2 Clps Rasal3 Cyb561d2 Krt6b Ptcd2 Fam110d Rev3l Zfp872 Mtbp Hipk4
Ttc33 Pla2g12a Sh3bp4 M6pr Dmrtc2 Zfp60 Smim43 Prr5l Slc11a1 Tpo Klhl33 Henmt1 Adamts15 Dcakd Psmc1 Syce3 Mrps14 Ube2v1 Rprd2 Eif1a Gm5111 Elovl2 Cxcl1 9030624G23Rik Lipa
Impg1 Gbp2 Apmap Dlgap5 Mtpn Vmn1r210 Fdxacb1 Ttyh1 Clmp Exph5 Metrn Usf3 Hoxb1 Fuz Igkv1-88 Crygs Lmo1 Phkb Snapc1 Lcn2 Tln2 Klhl38 Tek Aldh2 Carmil3
Golm1 Lingo2 Dazl Cd40 Leo1 Ajm1 Cgref1 Kpna1 Ipcef1 Eif4e3 Erg28 Fn1 Acox3 Zfp957 Wnt8b Ggt1 Lsp1 Ecd Nsmf Dppa4 Rpl36 Pafah1b2 Myl2 Ffar3 Or5ak4
Alg14 Il1f10 Armcx1 Pcnx1 Mob3c Actg1 Arid1b Ism2 Ptprh Slfn14 Lat2 Fezf2 Tsfm Pm20d1 Rasd2 Slco2b1 Golm2 Tal1 Jade2 Garem2 Rhov Cnga4 Gins3 Pxylp1 Trpc6
Kcng2 Sycp1 Nudt21 Cox7a1 Chst7 Scamp5 Birc7 Usp22 Cyb5b Lcn11 Zpbp Ccar1 Rfc4 Tcfl5 Plpp7 Rhbdd2 Ankrd1 Gstp1 Ripor2 Fez1 Nat10 Cypt3 Lmln Ube2ql1 4933424G06Rik
Bag1 Ramp1 Dlg4 Rps24 Tatdn3 Mrpl18 Gda Ctrl Flrt2 Rnpepl1 Tbl1x Penk Zmym6 Ublcp1 Zfp87 Kcns2 Fam222a Scarf1 Efhd1 Dclk3 Tmem127 Actr3b Smcp Rnd1 Rpl28
Pes1 Fam222b Zfp217 Zfp688 Adgrl3 Raver1 Ccdc181 Crybb1 Slc38a4 Trmt112 Slc25a15 Ubxn1 Arl5c Atp2b1 Acsl6 Serp2 Sdhaf2 Pmf1 Arhgap35 Slc45a3 Slmap B930094E09Rik Traip Zyg11a Igf1
Or8b47 Trappc14 Zfp652 Adgra1 Chuk Mypn Csmd2 Mapk8 Slf1 Dctn3 Map7d2 Naprt Elp5 Neurod4 Rgs20 Manba Med26 Krtap28-13 Rai14 Cyyr1 Dnajc5 Kcna3 Rnf150 Ankrd13a Vps9d1
Ttbk2 Nt5el Zscan25 Taf3 Rnf32 Tex52 Cryge Tmem106b Borcs6 Gm11168 Mitd1 Cngb1 Panx2 Cnn1 Ins2 Bcs1l Crocc Trim9 Snx3 Fancl Amn Rbp7 Pcsk1n Plekhf1 Irx1
Acat3 Fancg Fam174b Fam98a Jarid2 Osgepl1 Alpl Pkmyt1 Slc27a6 Mtcp1 Or4c127 Bmp7 Calcr Ccdc102a Pcyt2 Pitpnm1 Calr3 Arl6ip6 Pip5k1a Fer Bend6 Farsa Serpinb2 Slc39a10 Chm
Sorcs1 Aifm3 Chadl Ndst1 Cbfa2t2 Hspa2 Gpr183 Gdi1 Rnaset2a Zfp853 Maff Mybpc1 Zscan12 Lrch3 Celsr2 Grap2 1700056E22Rik Mfng Zfp326 Tgs1 Calb1 Myo9b Vamp2 Smim7 Trps1
Snapc4 Rab6b Enho Marveld2 Cfdp1 Egfr Tnfrsf23 Crx Spink4 Dnajb2 Hrh1 Polr1a Pfkfb3 Gtsf1 Pepd Mcidas Adcy7 Myl10 Pcyox1l Fbp1 Nlrp4f Pdcl Slc2a7 Pgr15l Nol12
Cyp2d22 Cd302 Pcdha11 Gpr153 Methig1 Rasl11a St3gal3 Pold1 Sult2b1 Atp5pb Syna Zfp648 Melk Cxcl2 Tmem132c Acod1 Ehd2 Slc14a1 Rell2 Cntn6 Krt79 Tfrc C1qbp A830031A19Rik Fundc1
Nudt12 Mydgf Marchf2 Pomgnt1 Gm10912 Jakmip3 Dcp1a Clptm1l Lrrc2 Odad2 Mepce Xrcc6 Tars1 Elmod3 Pik3ip1 Ncbp1 Chst13 Kcns3 Top2b Dusp11 Echdc2 Ano1 Klf17 Acsf3 Wfdc13
Fem1c Ccnl2 E230025N22Rik Gstt3 Ccnb1ip1 Kctd19 Ebi3 Sh3bgrl Lmo7 Otud7b Fut7 Hrh3 Semg1 Srarp Atrn Krt18 Slc43a2 Zfp459 Epn2 Cnpy1 Tnpo3 Capsl Clrn2 Lancl3 Rara
Akap9 Uqcrfs1 Ifih1 Fam24a Tmsb15l Calcoco2 Spock3 Ugt3a1 Il20ra Ube2g1 Selenbp1 Piwil1 Lrp2bp Sgcb Rnf139 Naa35 Lrrc37a Itga6 Clint1 Mtus2 Slc12a7 Snap23 Bsdc1 Gps1 Cog1
Kbtbd6 Zfp101 Tmod4 Esyt3 Cyb5r1 Mzt1 Mptx2 Tpbg Guk1 Pot1b Map3k12 Pex11g Adss2 Cacng4 Atp5f1e Trpm1 Ubac2 Racgap1 Hacd3 Zfp691 Kif15 Rb1cc1 Mlycd Nt5c2 Marchf3
Top1 Zfp41 Kremen1 Rc3h1 Edc3 Prune2 Ltk Ch25h Cwc27 Gm6525 Rexo5 Tmem238 Pclo Msmo1 Fscn1 Hp1bp3 Mettl3 Fundc2 Zc3h15 Elp3 Dip2c Cc2d1b Terf2ip Syce1l Swsap1
Ubr5 Pramel51 Gmppb Atp1b2 Csnk2b Rpl7 Sin3b Cep135 Rpa1 Ten1 Ighv1-74 Hivep3 Chrnb1 Uhrf1 Pramel1 Ccdc71l Nedd1 Ppm1b Prim1 Acad12 Rps2 Lhfpl3 Atp5pf Gm10699 Frzb
Prpf6 Amhr2 Gab2 Icam1 Abca8b Fbxo31 Ncbp3 Pitx3 Sel1l Gm57858 Abcg1 Gdpd4 Kcnq1 Agpat5 Rfx1 Nars1 Muc13 Gm8108 Praf2 Arhgap10 Kat6a Rhbg Cntrob Tmem45b Zfand2a
Slc19a3 Abhd14b Pdgfrb Slc30a9 Ehhadh Trappc6a Kcnk9 Akr1c14 Traj25 Lypla1 Fam110a Tnrc18 Zhx1 Ifi208 Vps35l Slc44a3 Scn3b Slc6a12 Nkx1-2 Xpr1 Sugt1 Spry2 Prrg3 Krcc1 Chchd7
Gnai1 Rhox13 Wrap53 Cry2 Gm28036 Cdkn2c Carhsp1 Ccz1 Or10ak11 Stard5 Crtc2 Itgax Etaa1 Sptssa Ksr2 Kcnt2 Dnaja2 Ccdc43 Abcc2 Fbxo7 Pigx Smim20 Cul4b Defb20 Rcor1
Or2a5 Or52b4i Isca1 Tlcd3a Bace2 Ggnbp2 Parva St14 Cd300lb Pwwp2b Dsc1 Mtdh Hnrnph3 Abcf1 Cdc26 Timm10 Syt8 Ddx52 Samtor Gm10406 Seh1l Galnt11 Coro6 Iqce Cep20
Cxxc5 Unc50 Zfp629 Fabp6 Dnpep Pde6a Zfp395 Usp50 Mex3d Rint1 Litafd Rnf145 Nin Sdr16c6 Crip1 Cnr2 Lck Gm17535 Gsg1l2 Slc51b Hpf1 Zfp799 Hspa12b Pou6f1 Bag4
Pttg1 Rin2 Fbxo44 Plxnb1 Cdhr3 Immp1l Cnot6l Med1 Mical1 Ttc1 Rd3 Or2o1 Clec7a Trip13 Bcar1 Rab40b Ldha Ciita Tulp1 Tpsg1 C1qtnf7 Srrm3 Vmn1r1 Ank2 Mau2
Ttc8 Gpx4 Rnf183 Virma Cby1 Gbp7 Nfxl1 Plcg1 Lsm2 Tbc1d12 Cnp Etv6 Ppp1r1a Qtrt2 Ms4a7 H2ac25 Crat Apol7a Fam227b Nt5e Tpd52l2 Fer1l6 Actc1 Lrat Plekhj1
Astl Speg Nid1 Fap Ninl Tmem215 Kcnip3 Rprml Dicer1 Cdc42se2 H2az1 Ccdc185 Gadl1 Cpt1a Plaa Il17f Otop1 Fbxo9 Alpk1 Scamp2 Med13l Adamts12 Rap1gap2 Gpr17 Cisd3
Icam4 Pank2 Zfp607b Atf7ip2 Pgm2l1 Nfam1 Spsb2 Cpne6 Fzd3 Pkd1l1 Zfp951 Hsph1 Npas4 Hat1 Gpr150 Cabp1 Lman1 Iqgap2 Zkscan5 Eif3j1 Slc27a1 Krt42 Trap1 Ecel1 Selenov
Hhipl2 Atp6v0a4 Clic6 Pomt1 Tmub1 Emp1 Dnajb5 Onecut1 U2af1 Wars1 Lhcgr Scmh1 Krtap10-34 Nae1 Krtcap3 Taf1d Faap20 Dhodh Plppr3 Morn4 Spindoc Rspo4 Clcn1 Parp2 Adgrg2
Arl2bp Tsc1 Smim19 Sharpin Zcchc3 H2-T23 Slc35b2 Mrps11 Tmem179 Pcdhgb7 Trip6 Dnaja3 Prok1 Spcs1 Slc25a32 P2rx4 Hrg Ercc4 Kctd5 Ddx59 Mipol1 Tet2 Ramp2 Setd1a Ap1m1
Cimip5 Larp4b Nubp1 Ice1 Otoa Olfr13 Wap Glt28d2 Smurf1 Gpr26 Trpc1 Rhpn2 Pan3 Recql4 Hpgd Lamp2 Hmgn3 Pet117 Cntnap5c Padi6 Phf13 Cd163 Slc9a6 Ankrd49 Vbp1
Acmsd Cdc42 Cd2 Cpeb4 Cmtm1 Ndst3 Tmem9b Ccdc106 Rtf2 Cltrn Nupr2 Gm14403 Tnfrsf19 Prc1 Cacna2d3 Ptchd1as Fam199x Tpm1 Zfp568 Frat2 Otud3 Aimp1 Sh3rf1 Map2k7 Ppp4r4
Zcchc12 Lrrc46 Pom121 Wee1 Unc45b Abcd2 Lmo3 Ptpn1 Cdc6 Gja4 Chd4 Lmo4 Hdgfl2 Syt1 Ipo9 Cenpv Cib3 Scn5a Zfp719 Slc10a7 Tmem183a Baiap2l1 Ighv1-39 Lratd2 Kng1
Necap1 Zdhhc19 Clec2d Mlip Sema3a Tmem147 Meioc Npepps Gsdmd Rem2 Cep128 Rufy4 Osbpl8 Fkbp4 Foxg1 Tmem209 Cep164 Creld2 Nras Lypd10 Fzd7 Map3k19 Fam78b Nadk2 Zc2hc1c
4921517D22Rik Tmt1a Cdkl3 Agbl4 Zswim6 Kcnk4 Slc25a34 Aplp1 E130116L18Rik Rbp2 Exosc2 Aldh8a1 Zfp260 Slc7a8 Ubr3 Cldn13 Csf3r Cnot11 Slc16a6 Neurod6 Ccdc6 Mei4 Ghrh B430218F22Rik Retreg2
Tcirg1 Cd300c2 Lrrc74b Rbm25 Sass6 Prxl2a Hddc2 Sh3bgr Hsf3 Gabra5 Ppp4c Mlxipl Nkx2-3 Gm773 Eif4b Thrb Zfp146 Scrib Sez6l2 Ptprn Pnp2 Pqbp1 Cbln3 Rnf26 Zfp948
Myo1b Setd3 Afmid Fam43b Dnah6 Gm29666 Neu2 Tas2r40 Msi1 Zswim2 Shb Gm43720 Adgrb3 Acin1 Mafa Tspoap1 Ube2q2 Cep43 Lipt1 Mbd2 Isyna1 Polr1e Cgn Inafm1 Matn4
Vmn1r55 Mknk1 Astn2 Cox18 Ccl28 Rab29 Oas1c Nup35 Paip2b Cmklr2 Hmox2 Nxt2 Teddm2 Hmgn2 Gip Cutal Ptms Itgb4 Usp40 Nkd1 Cep95 Mef2d Gjd2 Lrrc51 Tagap
Syndig1 Gm19684 Mtnd6 Barx2 Ost4 Hoxd12 Ccr1l1 Gm11232 Mboat2 Lgals3bp Cplx3 Fam170b Lhx1 Rcc1 Dhcr7 Pou3f3 Mtfp1 Fibcd1 Trappc9 Aoc1 H2ac6 Cbln1 Apc2 Mtnd5 Ndufa7
Gramd2a Rras Esf1 Heatr1 Clec2l Spo11 Slc9a5 Tdp1 Cd164l2 Ffar4 Eme2 Apoc2 1700020L13Rik Sec14l4 Trim14 Cimip2b Rpe Kif21b Mdn1 Has2 B4galnt3 Kcna2 Clstn3 Card9 Micu2
Ifna4 Tlr6 Atl1 Sema3e Proser3 Gm13283 Gm15517 Ift70a2 Vrk1 Fmo9 Grin1 Rusc1 Tpra1 Tmem253 Pam16 Cited4 Rad9b Zranb3 Dgcr8 Spns3 Tox2 Cpq Krt2 Atf6 Gm10801
Txndc5 Diaph3 Atg4d Taf1a Lilra6 Acat1 Pgbd1 Dph6 Slc26a10 Tubgcp5 Ugt2b34 Tob1 Atp6v1g1 Eif2b2 Rasal2 Pdpn Ctrc Slc17a5 Atg4c Fyb2 Grhpr Foxn4 Whrn Atxn7l1 Dynll1
Sulf2 Auh Eipr1 Gatb Cdhr2 Helz Tmem139 Dlg3 Cd3e Bag5 Fam133b Pex12 Kat8 Lsm6 Nxph1 Lims1 Zfp1005 Btg4 Tnks Adat1 Ehmt1 Smg9 Dnajc12 Alg8 Nrn1
Gpr146 Myd88 Gm9949 Cacybp Fgfr1op2 Gm15217 Mvd Phldb2 Aup1 Armc5 Fam193b Zfyve16 Focad Crtac1 Camkmt Adam20 Kctd4 Vps45 Zfp964 BC051665 Cd4 Il4ra Rab4b C730034F03Rik Rpl37a
Usp19 Dpep3 Trim66 Sstr3 Fuca1 Qrfp Adcy4 Ptgs1 Snrpa1 Sf3b2 Trmt44 Myoz2 Il3ra Tex28 Prap1 Fbxl7 Snx30 Lair1 Thbs2 Fpgt Cers3 Cox7c Slc36a4 Ppp4r1 Cby2
Sohlh2 Cfap100 Trappc2 Wdr82 Psmd12 Il27ra Ect2 Wars2 Ankrd63 Or3a10 Igf2bp2 Kif24 Klk6 Thap11 Myo7b Gm17545 Pgrmc2 Eci2 Psip1 Elapor1 Tbx15 Fdps Bhlhb9 Cpe Sult1b1
Tardbp Adgrl1 Tmco5a Tspyl4 Tsc22d1 Brinp2 Rars2 Esd Kdm7a Ppp6r3 Mapkapk2 Gm6812 Pcsk9 Arhgap21 Prkcz Ggact Lig1 Plaat5 Atp2a1 Cul1 Elapor2 Impdh1 Magel2 Clec4a2 Smpd3
Nrip3 Kif18a Nup93 Ankrd40 Mrps25 Lcmt1 Cemip2 Stard3nl Sema7a Mtmr2 Pitrm1 Sugp1 Kcnc1 Pfn3 Ttll13 Kcnq4 Nherf1 Ppard Cd34 Tex19.1 Bzw2 Fcf1 Epg5 Crlf2 Rtkn2
Casp8ap2 Kif14 Efcab8 Sypl1 1700018B08Rik Pam Fth1 Slc51a Kif3a Syngap1 Lxn Tcerg1 Nlgn1 Znhit1 Zbtb3 Med9 Sdr42e1 Ube2h Psmb5 Tmc2 Eva1a Cldn10 Zfp981 Rab11fip5 Zfp830
Cntf Katna1 Copa Rpl10 Nrde2 Prdm13 Dtx3 Selenos Gnb1 Irf7 Prss34 Gm12689 Prm2 Vangl1 Crnkl1 Nrf1 Airim Nagpa Pofut2 Igll1 Rnf222 Tsc2 Ivd Nwd1 Cdnf
Gm20662 D830039M14Rik Cd8b1 Cercam Casd1 Msh6 Nfatc2ip Man1c1 Liat1 Gad1 Zfp668 Ttll11 Psd4 Nmt2 Ube2w Atp6v1c1 Rxra Slc22a4 Slx1b Cxcl11 Map7 Selenon Megf8 Ppp2r2d Coq9
Tnpo1 Tusc2 Mrnip Hoxd10 Gna14 Uqcc2 Ccnc Cep170 Defb1 Ccdc59 Ca13 Cep83 Themis3 E2f4 Bbof1 Cep350 Rgcc H1f0 Macrod1 Ccdc126 Snx9 Foxc2 Mtrr Gm10961 Il11ra1
Gm4553 Cct7 Tor1b Plac8 Nr2c2ap Hepacam Zfp941 Nynrin Dock9 Rbak Aldoart1 Slc19a1 Unc13a Zfp335 Fas Alkal1 Nptn Engase Impdh2 Trib3 Mgarp Ptpru Kifc2 Gpatch1 Med24
Prodh2 Glra1 Pmp22 Oser1 Osbpl9 Dnali1 Ints4 Pomgnt2 Carnmt1 Mybphl Vmn1r82 AU018091 Rmnd5b Ftcd Urb2 Nkx2-4 Wscd1 H2-Q4 Scpep1 Prss33 Krt75 Pacrg Gm5464 Nicol1 Zc3h11a
Bmp2k P3h1 Tmub2 Cryz Atm Cux2 Slc35a2 Sstr5 Gpc4 8030423J24Rik Vmn1r192 Gpm6b Msantd3 Adam32 Pde2a Whamm Bclaf3 Lpar6 Fbxl17 Tspan12 Sema3g Wiz Lyzl6 Sptbn4 Zfp992
